Organism: Homo sapiens
Source: miEAA, GO Annotations indirect mature

microRNAs (28):
hsa-miR-6747-3p, hsa-miR-140-3p, hsa-miR-760, hsa-miR-6808-5p, hsa-miR-498-5p, hsa-miR-3692-3p, hsa-miR-4279, hsa-miR-2681-5p, hsa-miR-4438, hsa-miR-6893-5p, hsa-miR-26b-5p, hsa-miR-4740-3p, hsa-miR-6778-3p, hsa-miR-4722-3p, hsa-miR-4742-5p, hsa-miR-6715b-5p, hsa-miR-940, hsa-miR-4692, hsa-miR-7151-3p, hsa-miR-4514, hsa-miR-4258, hsa-miR-149-5p, hsa-miR-1976, hsa-miR-4269, hsa-miR-6727-3p,
hsa-miR-155-5p, hsa-miR-7849-3p, hsa-miR-335-5p

microRNA set: farnesyl-diphosphate farnesyltransferase activity (GO:0004310)
